microRNA set: CAAAGGU
Species: Gallus gallus
Database: miEAA, miRBase Seed family mature

microRNAs (1):
- gga-miR-12272-3p
